Organism: Rattus norvegicus
Source: Gene Ontology annotations
Aspect: biological process
Evidence codes: IEA electronic annotation; ISO sequence orthology

Genes annotated directly (2):
- Wdr82 (WD repeat domain 82): involved in, IEA; ISO
- Zc3h4 (zinc finger CCCH-type containing 4): involved in, IEA; ISO

GO term: lncRNA catabolic process
The chemical reactions and pathways resulting in the breakdown of lncRNAs, non-coding RNAs over 200 nucleotides in length.
Identifier: GO:0110064
Synonyms: lncRNA breakdown; lncRNA catabolism; lncRNA degradation
Parent terms: is a RNA catabolic process
